Organism: Homo sapiens
Source: Alliance of Genome Resources disease annotations
Evidence codes: IAGP association of genotype and phenotype; IEA electronic annotation

Associated genes (9):
- TUBA1A (tubulin alpha 1a): implicated via orthology, IEA based on TUB1 (Sce), TUB3 (Sce)
- TUBA1B (tubulin alpha 1b): implicated via orthology, IEA based on TUB1 (Sce), TUB3 (Sce)
- TUBA1C (tubulin alpha 1c): implicated via orthology, IEA based on TUB1 (Sce), TUB3 (Sce)
- TUBA3C (tubulin alpha 3c): implicated via orthology, IEA based on TUB1 (Sce), TUB3 (Sce)
- TUBA3D (tubulin alpha 3d): implicated via orthology, IEA based on TUB1 (Sce), TUB3 (Sce)
- TUBA3E (tubulin alpha 3e): implicated via orthology, IEA based on TUB1 (Sce), TUB3 (Sce)
- TUBA4A (tubulin alpha 4a): implicated via orthology, IEA based on TUB1 (Sce), TUB3 (Sce) | implicated, IAGP
- TUBA8 (tubulin alpha 8): implicated via orthology, IEA based on TUB1 (Sce)
- TUBAL3 (tubulin alpha like 3): implicated via orthology, IEA based on TUB1 (Sce), TUB3 (Sce)

Disease: amyotrophic lateral sclerosis type 22
An amyotrophic lateral sclerosis that has material basis in mutation in the TUBA4A gene on chromosome 2q35.
Identifier: DOID:0060355
Synonyms: ALS 22; ALS22; amyotrohpic lateral sclerosis 22 with or without frontotemporal dementia; amyotrophic lateral sclerosis 22; amyotrophic lateral sclerosis 22 with frontotemporal dementia; amyotrophic lateral sclerosis 22 with or without frontotemporal dementia
Parent terms: is a amyotrophic lateral sclerosis; is a frontotemporal dementia
